GO term: DNA helicase complex
Species: Pseudomonas aeruginosa PAO1
Database: Gene Ontology annotations
Description: A protein complex that possesses DNA helicase activity.
Identifier: GO:0033202
Parent terms: is a catalytic complex
Child terms with annotated genes: Holliday junction helicase complex (2); DnaB-DnaG complex (2)
Aspect: cellular component
Evidence codes: IBA biological aspect of ancestor

Genes annotated directly (2):
- PA1372 (hypothetical protein): part of, IBA
- uvrD (DNA-dependent helicase II): part of, IBA

Further genes annotated to more specific terms (4):
dnaG, ruvA, ruvB, dnaB
